mmu-miR-1b-3p
Mus musculus, DIANA-TarBase v9

Targets supported by HITS-CLIP (4):
- Sik2 (salt inducible kinase 2)
- Rbms1 (RNA binding motif, single stranded interacting protein 1)
- Cetn3 (centrin 3)
- Glyr1 (glyoxylate reductase 1 homolog (Arabidopsis))
